Organism: Nakaseomyces glabratus CBS 138
Source: Gene Ontology annotations
Aspect: biological process
Evidence codes: IEA electronic annotation

Genes annotated directly (2):
- CAGL0A04477g: acts upstream of or within, IEA
- CAGL0M13783g: acts upstream of or within, IEA

GO term: protein K11-linked deubiquitination
A protein deubiquitination process in which a K11-linked ubiquitin chain, i.e. a polymer of ubiquitin formed by linkages between lysine residues at position 11 of the ubiquitin monomers, is removed from a protein.
Identifier: GO:0035871
Synonyms: protein K11-linked deubiquitinylation; protein K11-linked deubiquitylation
Parent terms: is a protein deubiquitination
